GO2000649 regulation of sodium ion transmembrane transporter activity
Homo sapiens, miEAA, miRWalk GO mature

microRNAs (10):
- hsa-miR-32-5p
- hsa-miR-103a-3p
- hsa-miR-324-5p
- hsa-miR-296-3p
- hsa-miR-186-5p
- hsa-miR-122-5p
- hsa-miR-335-5p
- hsa-miR-33a-5p
- hsa-miR-16-5p
- hsa-miR-210-3p
